Term: ICD10:G545
Species: Homo sapiens
Database: DISEASES (Jensen lab), knowledge channel; confidence from 1 to 5

Genes annotated directly (1):
- SEPTIN9 (septin 9): confidence 5, MedlinePlus
